Organism: Homo sapiens
Source: Gene Ontology annotations
Aspect: biological process
Evidence codes: IBA biological aspect of ancestor; IDA direct assay; IEA electronic annotation; ISS sequence or structural similarity; NAS non-traceable author statement

Genes annotated directly (10):
- CD3G (CD3 gamma subunit of T-cell receptor complex): involved in, NAS PMID:30976362
- TRGC1 (T cell receptor gamma constant 1): involved in, NAS PMID:30976362
- JAML (junction adhesion molecule like): involved in, ISS
- CD3E (CD3 epsilon subunit of T-cell receptor complex): involved in, NAS PMID:30976362
- TRDC (T cell receptor delta constant): involved in, NAS PMID:30976362
- MICB (MHC class I polypeptide-related sequence B): involved in, IDA PMID:9497295; IBA; IEA
- ITK (IL2 inducible T cell kinase): involved in, ISS
- CXADR (CXADR cell adhesion molecule): involved in, ISS
- MICA (MHC class I polypeptide-related sequence A): involved in, IDA PMID:9497295; IBA; IEA
- CD247 (CD247 molecule): involved in, NAS PMID:30976362

Complexes and other annotated entities (1):
- Gamma-delta T cell receptor complex, TRGC1 variant: involved in, NAS PMID:30976362

Further genes annotated to more specific terms (5):
- KLRC1 (killer cell lectin like receptor C1)
- JAG2 (jagged canonical Notch ligand 2)
- SOX13 (SRY-box transcription factor 13)
- TCF7 (transcription factor 7)
- SCART1 (scavenger receptor family member expressed on T cells 1)

GO term: gamma-delta T cell activation
The change in morphology and behavior of a gamma-delta T cell resulting from exposure to a mitogen, cytokine, chemokine, cellular ligand, or an antigen for which it is specific.
Identifier: GO:0046629
Synonyms: gamma-delta T lymphocyte activation; gamma-delta T-cell activation; gamma-delta T-lymphocyte activation
Parent terms: is a T cell activation
Child terms with annotated genes: gamma-delta T cell differentiation (5)
